# biotin biosynthetic process

Organism: Aspergillus nidulans FGSC A4
Source: Gene Ontology annotations
Aspect: biological process
Evidence codes: IBA biological aspect of ancestor; IEA electronic annotation; IMP mutant phenotype

The chemical reactions and pathways resulting in the formation of biotin, cis-tetrahydro-2-oxothieno(3,4-d)imidazoline-4-valeric acid.

Genes annotated directly (4):
- ANIA_06643 (biotin synthase): involved in, IBA; IEA | acts upstream of or within, IMP PMID:20713166
- ANIA_06645 (5-aminolevulinate synthase bioF): involved in, IBA; IEA | acts upstream of or within, IMP PMID:20713166; IMP PMID:21998305
- bioDA (adenosylmethionine-8-amino-7-oxononanoate aminotransferase): involved in, IBA; IEA | acts upstream of or within, IMP PMID:14732264; IMP PMID:14796646; IMP PMID:20713166
- isa1 (Fe-binding Fe/S cluster assembly protein ISA1): involved in, IEA

Identifier: GO:0009102
Synonyms: biotin anabolism; biotin biosynthesis; biotin formation; biotin synthesis; vitamin B7 biosynthesis; vitamin B7 biosynthetic process
Parent terms: is a biotin metabolic process; is a water-soluble vitamin biosynthetic process; is a sulfur compound biosynthetic process; is a monocarboxylic acid biosynthetic process
